# PMC6168507-41598 2018 32910 MOESM2 ESM.xlsx-HEK RAP-Unnamed 2 EPHA3

Organism: Homo sapiens
Source: Enrichr library Rummagene kinases
Set type: gene sets mined from supplementary tables of open-access papers
Resource: https://rummagene.com/

Genes (1350):
A2M AAMP AARS1 AASDHPPT ABCF1 ABHD15 ABI3BP ACAN ACAT2 ACBD3 ACIN1 ACLY ACO1 ACO2 ACP1 ACTB ACTG1 ACTN1 ACTN4 ACTR1A ACTR2 ACTR3 ADAM10 ADAM15 ADAM17
ADAM22 ADAM9 ADAMTS1 ADAMTS3 ADGRL2 ADH5 ADK ADPGK ADSL ADSS2 AGA AGL AGRN AHCY AHSA1 AIFM1 AIMP1 AIMP2 AK2 AK6 AKR1A1 AKR1B1 ALCAM ALDH1A2 ALDH9A1
ALDOA ALDOC ALKAL1 AMOTL2 ANP32A ANP32B ANP32CP ANP32E ANXA1 APEH APEX1 API5 APLP1 APLP2 APOB APOC3 APOE APP ARCN1 ARG1 ARHGDIA ARHGEF18 ARIH1 ARIH2 ARL2BP
ARPC1B ARPC2 ARPC3 ARPC4 ARRDC1 ARSA ASAH1 ASNS ATG3 ATIC ATP1A1 ATP1B3 ATP5F1B ATP6AP1 ATP6AP2 ATRN ATXN10 AZGP1 B2M B3GALT6 B3GAT3 B3GNT2 B4GALT1 B4GAT1 BABAM1
BANF1 BCAM BCCIP BCHE BCLAF1 BGN BLMH BLVRA BMP1 BOLA2 BOLA2B BPIFA1 BPIFB1 BPNT1 BROX BSG BTD BTF3 BTF3L4 BZW1 C1GALT1C1 C1QBP C1R CA2 CA8
CACHD1 CACNA2D1 CACYBP CAD CADM1 CADM4 CALM1 CALML3 CALML5 CALR CALU CAND1 CANT1 CANX CAP1 CAPRIN1 CAPZA1 CAPZB CARS1 CASK CASP14 CASP3 CASP8AP2 CAST CAT
CBR1 CBS CBX1 CBX3 CBX5 CCDC124 CCN1 CCN2 CCT2 CCT3 CCT4 CCT5 CCT6A CCT6B CCT7 CCT8 CD109 CD151 CD276 CD2AP CD302 CD320 CD44 CD46 CD55
CD59 CD63 CD81 CD9 CD99 CDC37 CDC42 CDH13 CDH2 CDH6 CDK6 CDSN CDV3 CELSR1 CELSR2 CEP164 CFL1 CFL2 CHGA CHMP2B CHMP4B CHMP4BP1 CHMP5 CHORDC1 CHPF
CHST10 CHST11 CHST14 CHST3 CIAO1 CIAPIN1 CILP2 CKAP5 CKB CLIC1 CLIC4 CLN5 CLNS1A CLSTN1 CLSTN3 CLTA CLTB CLTC CLU CMBL CMPK1 CNBP CNDP2 CNPY2 CNTN1
COA7 COCH COL12A1 COL14A1 COL1A1 COL1A2 COL2A1 COL3A1 COL4A2 COL5A1 COL5A2 COL6A1 COL6A2 COPA COPB1 COPB2 COPS2 COPS3 COPS4 COPS5 COPS7A COPS8 CORO1C CPD CPE
CPNE8 CPOX CPPED1 CPVL CRABP2 CREG1 CRELD2 CRIM1 CRISPLD1 CRKL CRTAP CS CSDE1 CSE1L CSF1 CSPG4 CSPG5 CST3 CSTA CSTB CTBS CTH CTPS1 CTSA CTSB
CTSC CTSD CTSF CTSH CTSL CTSV CTSZ CUL1 CUL4B CUTA CUTC DAG1 DARS1 DBI DBN1 DBNL DCBLD1 DCN DCTN2 DCTPP1 DCUN1D1 DDAH1 DDB1 DDX21 DDX39A
DDX39B DDX6 DEK DENR DFFA DGCR2 DHX15 DIP2B DKK3 DLD DLK2 DMBT1 DNAJA1 DNAJA2 DNAJC8 DNAJC9 DNASE2 DNMT1 DNPEP DPP3 DPY30 DRG1 DSC1 DSC2 DSC3
DSG1 DSG2 DSP DTD1 DUT ECI1 EDA EEF1B2 EEF1D EEF1E1 EEF1G EEF2 EFEMP1 EFNA1 EFNA5 EFNB1 EFNB2 EFTUD2 EGFL7 EGFLAM EHD4 EIF1AD EIF2A EIF2B1 EIF2S1
EIF2S2 EIF3A EIF3B EIF3D EIF3E EIF3F EIF3G EIF3H EIF3I EIF3J EIF3L EIF3M EIF4A1 EIF4A2 EIF4A3 EIF4B EIF4E EIF4EBP1 EIF4EBP2 EIF5 EIF5B EIF6 ELOB ELOC EMILIN2
EML4 ENO1 ENOPH1 ENPP1 ENPP2 ENSA EPB41 EPB41L2 EPB41L3 EPDR1 EPHA4 EPHA6 EPHA7 EPHB2 EPHB4 EPRS1 ERH ERO1A ERP29 ERP44 ESD ETF1 EXOSC7 EXOSC9 EXT1
EXT2 EXTL2 EZR F2 FABP4 FABP5 FABP5P3 FAF1 FAH FAM234A FAM3A FAM3C FARSB FASN FAT1 FAT4 FBLN1 FBLN5 FBN1 FBN2 FDPS FEN1 FERMT2 FGFR1 FGFR3
FGFRL1 FH FHL1 FKBP10 FKBP1A FKBP1C FKBP3 FKBP4 FLNA FLNB FLRT3 FLT1 FN1 FRAS1 FREM2 FSCN1 FSTL1 FTO FUCA1 FUCA2 FURIN FYCO1 G3BP1 G3BP2 G6PD
GAA GALNS GALNT1 GALNT10 GALNT18 GALNT2 GALNT6 GALNT7 GANAB GAPDH GART GAS1 GAS6 GBA1 GBE1 GCNT1 GDI1 GDI2 GFUS GGCT GGH GINM1 GINS1 GINS2 GINS3
GJA1 GLA GLB1 GLG1 GLO1 GLOD4 GLRX3 GLUL GM2A GMNN GMPS GNAI3 GNB1 GNG12 GNG5 GNG5B GNPDA1 GNS GOLIM4 GOLM1 GOT1 GOT2 GPC1 GPC3 GPC4
GPHN GPI GPS1 GRB2 GRN GRPEL1 GRWD1 GSDMA GSN GSR GSS GSTM2 GSTO1 GSTP1 GTF2F1 GTF2I GYG1 H1-0 H1-10 H1-4 HABP2 HAL HARS1 HAT1 HBA1
HBA2 HDDC2 HDGF HEBP2 HEXA HEXB HEXIM1 HK1 HMBS HMGA1 HMGB2 HMGB3 HMGCS1 HMGN1 HMGN5 HNRNPA2B1 HNRNPAB HNRNPD HNRNPK HNRNPL HNRNPM HNRNPU HP1BP3 HPD HPRT1
HPX HS6ST1 HS6ST2 HSBP1 HSP90AA1 HSP90AA4P HSP90AB1 HSP90AB3P HSP90B1 HSP90B2P HSPA13 HSPA4 HSPA4L HSPA5 HSPA8 HSPA9 HSPB1 HSPD1 HSPE1 HSPG2 HSPH1 HTATSF1 HTRA1 HUWE1 HYOU1
IARS1 IDE IDH1 IFI30 IGF2 IGF2R IGFBP2 IGFBP4 IGFBP5 IGFBP6 IGFBP7 IGLL1 IGLL5 IGSF8 IL1RAP IL6ST ILF2 ILF3 IMPDH2 IPO4 IPO5 IPO7 IPO9 IQGAP1 IRGQ
IRS4 ISOC1 IST1 ISYNA1 ITGB1 JAM3 JCHAIN JPT1 JUP KARS1 KATNAL2 KCTD12 KIF14 KIF20B KIFBP KPNA1 KPNA2 KPNA3 KPNB1 KPRP KRT1 KRT2 KRT6A KRT6B KRT6C
KRTAP11-1 KRTAP13-1 KRTAP13-2 KRTAP13-4 KTN1 KYAT3 LAMA1 LAMA2 LAMA3 LAMA4 LAMA5 LAMB1 LAMB2 LAMC1 LAMP1 LAMP2 LANCL2 LAP3 LAYN LDHA LDHB LDLR LGALS3BP LGALS7 LGALS7B
LGMN LMAN2 LMNA LMNB1 LMNB2 LOXL2 LRP1 LRP11 LRP2 LRP4 LRP8 LRPAP1 LRRC15 LRRC47 LRRFIP1 LSM3 LSM5 LSM8 LSR LTA4H LTBP1 LTBP3 LTBP4 LTF LUC7L2
LUC7L3 LUM LYZ LZTFL1 MACF1 MAD2L1 MAGOHB MAN1A1 MAN1B1 MAN2A1 MAN2B1 MANBA MANEA MANEAL MAP1B MAP4 MAPK1 MAPRE1 MARCKS MARCKSL1 MASP1 MAT2A MAT2B MATR3 MBTPS1
MCAM MCM2 MCM3 MCM4 MCM5 MCM6 MDH1 MDH2 MDK ME1 MED24 MEGF10 MESD MET METAP2 MFAP2 MFGE8 MGAT1 MGAT2 MGAT5 MIA3 MICOS10-NBL1 MIF MINPP1 MMP11
MMP2 MPI MRC2 MRI1 MRTO4 MSN MTAP MTHFD1 MTPN MUC5AC MUC5B MVB12A MXRA7 MXRA8 MYDGF MYH10 MYH9 MYL6 NAA10 NAA15 NAA25 NAA50 NACA NAGLU NAMPT
NANS NAP1L1 NAP1L4 NARS1 NASP NAXE NBL1 NCAM1 NCAPH NCBP1 NCCRP1 NCDN NDST1 NECTIN1 NECTIN2 NECTIN3 NEFM NELL2 NENF NEO1 NEU1 NEU2 NHERF1 NID1 NID2
NIF3L1 NLN NME1 NMT1 NOLC1 NOP2 NOP56 NOTCH1 NOTCH2 NOTCH3 NPC2 NPEPPS NPM1 NPM3 NPTX1 NPTX2 NPTXR NQO2 NRCAM NRDC NRP1 NRP2 NRXN1 NSFL1C NT5DC1
NTN1 NUCB1 NUCB2 NUCKS1 NUCLEOLIN NUDC NUDCD2 NUDT5 NUMA1 NUP43 NUTF2 OAF OGFOD1 OGFR OLA1 OSBP OSGEP OTUB1 P3H1 P4HB PA2G4 PABPN1 PACSIN2 PAFAH1B1 PAFAH1B2
PAICS PAM PARK7 PARP1 PBDC1 PCBD1 PCBP1 PCDH10 PCDH20 PCDH7 PCDH9 PCMT1 PCNA PCNP PCOLCE PCOLCE2 PCSK1N PCSK5 PCSK6 PDAP1 PDCD5 PDCD6IP PDGFA PDGFRL PDIA3
PDIA4 PDIA6 PDXK PDXP PEA15 PEBP1 PEPD PFAS PFDN1 PFDN2 PFDN4 PFDN5 PFDN6 PFN1 PGD PGK1 PGLS PGM1 PGM3 PGP PGRMC1 PHF6 PHGDH PHPT1 PIGR
PIK3IP1 PIN4 PIP PIPOX PITHD1 PITPNB PKM PKP1 PLA2G15 PLAT PLBD2 PLD3 PLEC PLOD1 PLOD2 PLOD3 PLS1 PLS3 PLTP PLXDC2 PLXNB2 PNN PNP PODXL2 POF1B
POMK PPA1 PPIA PPIB PPIL4 PPL PPM1G PPP1R14B PPP1R7 PPP2R1A PPP2R2A PPP5C PPP6R3 PPT1 PPWD1 PRCP PRDX1 PRDX2 PRDX3 PRDX4 PRDX6 PREP PRKCSH PRMT1 PRMT5
PRNP PROCR PROS1 PRPF19 PRPF38B PRTG PSAP PSAT1 PSMA1 PSMA2 PSMA3 PSMA4 PSMA5 PSMA6 PSMA7 PSMB1 PSMB2 PSMB3 PSMB4 PSMB5 PSMB6 PSMB7 PSMC2 PSMC3 PSMC4
PSMC5 PSMC6 PSMD1 PSMD10 PSMD11 PSMD12 PSMD13 PSMD2 PSMD3 PSMD4 PSMD6 PSMD7 PSMD9 PSME1 PSME3 PSMF1 PSMG1 PSPH PTGES3 PTGFRN PTK7 PTMA PTMS PTPA PTPN11
PTPRF PTPRG PTPRJ PTPRK PTPRS PTPRU PTX3 PVR PXDN PYGL PYM1 QPCT QSOX1 QSOX2 RAB21 RAB2A RAB5C RAB7A RAB8A RABGGTA RACK1 RAD23A RAD23B RAN RANBP1
RANBP3 RANGAP1 RAP2C RARS1 RBBP4 RBBP7 RBP4 RBX1 RCC2 RCN1 RCN2 RCN3 RDX RECK RNASET2 RNH1 RNPEP RO60 ROBO1 ROR1 RPA1 RPA2 RPE RPEL1 RPL10A
RPL11 RPL12 RPL13 RPL14 RPL15 RPL17 RPL18 RPL18A RPL19 RPL21 RPL23 RPL23A RPL24 RPL27 RPL27A RPL28 RPL29 RPL3 RPL30 RPL31 RPL32 RPL34 RPL36 RPL37A RPL37AP8
RPL4 RPL5 RPL6 RPL7 RPL7A RPL8 RPL9 RPLP1 RPLP2 RPS11 RPS12 RPS13 RPS14 RPS16 RPS18 RPS19 RPS2 RPS20 RPS21 RPS23 RPS24 RPS25 RPS3 RPS3A RPS4X
RPS5 RPS6 RPS8 RPS9 RPSA RPSA2 RRBP1 RRM1 RSL1D1 RTN4 RTN4RL2 RTRAF RUVBL1 RUVBL2 RWDD1 RYR3 S100A11 S100A13 S100A14 S100A8 S100A9 SAAL1 SAE1 SAFB SAP30BP
SBSN SCAF11 SCARF2 SCG3 SCRN1 SCUBE1 SDC1 SDC2 SDC4 SDCBP SDF4 SDK2 SEMA3A SEMA3C SEMA3D SEMA3F SEMA3G SEMA6A SEMA7A SERBP1 SERINC1 SERINC3 SERPINB1 SERPINB12 SERPINB6
SERPINE2 SERPINF1 SERPING1 SERPINI1 SETD7 SETDB1 SEZ6L2 SF3A1 SF3A3 SF3B3 SFN SGCE SGTA SIAE SKP1 SLC16A1 SLC1A5 SLC38A10 SLC38A2 SLC39A10 SLC39A14 SLC3A2 SLC7A1 SLC7A5 SLIT2
SLITRK5 SLPI SLTM SMC1A SMC2 SMC3 SMC4 SMOC1 SMS SND1 SNRNP200 SNRNP70 SNRPF SNX2 SOD1 SOD2 SORD SORL1 SORT1 SPARC SPARCL1 SPEN SPOCK2 SPON1 SPP2
SPRING1 SPTAN1 SPTBN1 SRM SRP19 SRP9 SRRM2 SRSF1 SRSF2 SRSF3 SRSF4 SRSF6 SRSF7 SSB SSBP1 SSRP1 STC2 STIP1 STMN1 STMN2 STOM STRAP SUB1 SUCO SUGT1
SULF2 SUMF2 SUMO2 SUPT16H SUSD5 TAGLN2 TALDO1 TARS1 TBCA TBCB TCOF1 TCP1 TERF2IP TFPI TFRC TGFB1 TGFBI TGFBR3 TGM1 TGM3 TGM5 TGOLN2 THBS1 THBS4 THOP1
THRAP3 THUMPD1 TIMM13 TIMP1 TIMP2 TIPRL TKT TLN1 TMED3 TMEM132A TMPO TMSB4X TNC TNFRSF21 TNPO1 TOLLIP TOM1L1 TOMM22 TOP1 TOR1AIP2 TPD52L2 TPI1 TPM3 TPM4 TPP1
TPR TPST1 TPT1 TPT1P8 TRA2A TRAP1 TRIM28 TSG101 TSN TSNAX TSPAN14 TSPAN3 TSPAN6 TSPAN7 TSPYL2 TSR2 TTLL12 TTN TTYH3 TUBB TUFM TWF1 TWSG1 TXLNA TXN
TXNDC17 TXNDC5 TXNL1 TXNRD1 U2AF2 UAP1 UBA1 UBA2 UBE2K UBE2L3 UBE2L5 UBE2O UBLCP1 UBR7 UCHL1 UCHL3 UCHL5 UGP2 UNC5C UROD USP14 USP39 USP5 USP7 UTS2
UXS1 VARS1 VASN VAT1 VBP1 VCAM1 VCAN VCL VCP VEGFA VEGFB VIM VLDLR VNN1 VPS26A VPS35 VPS37B VPS37C VTA1 VWA1 VWF WARS1 WDR1 WDR12 WDR44
WDR5 WDR77 XIRP1 XPNPEP1 XPO1 XPO5 XRCC5 XRCC6 XYLT2 YARS1 YBX1 YBX3 YIPF3 YWHAB YWHAE YWHAG YWHAH YWHAQ YWHAZ ZBTB14 ZNF428 ZPR1 ZRANB2 ZRANB3 ZYG11A

Study: PMC6168507
